Organism: Homo sapiens
Source: Human Phenotype Ontology gene annotations

Genes with this phenotype in their diseases (2):
- ABAT (4-aminobutyrate aminotransferase): Gamma-aminobutyric acid transaminase deficiency (ORPHA:2066, very frequent)
- ALDH5A1 (aldehyde dehydrogenase 5 family member A1): succinic semialdehyde dehydrogenase deficiency (OMIM:271980)

Genes in whose patients this phenotype was looked for and not seen (1):
- USP53 (ubiquitin specific peptidase 53): cholestasis, progressive familial intrahepatic, 7, with or without hearing loss (OMIM:619658, 0/7)

Phenotype: Elevated circulating GABA concentration
The concentration of gamma-aminobutyric acid in the blood circulation is above the upper limit of normal.
Identifier: HP:0410053
Synonyms: Elevated gamma-aminobutyric acid concentration; Elevated gamma-aminobutyric acid level; Elevated gamma-aminobutyric acid level in blood; Increased circulating GABA concentration; Increased gamma-aminobutyric acid concentration; Increased gamma-aminobutyric acid level
Parent terms: is a Abnormal circulating GABA concentration
